Organism: Homo sapiens
Source: Harmonizome dataset DGIdb Drug Targets 2026
Set type: drug
Association: protein-drug associations by data aggregation and curation
Measurement: association by data aggregation

Genes (49):
RAD51B BRCA2 PTK6 VHL FLT4 FLT1 FER CAMK2B NF1 FGFR2 MAP4K2 PDGFRA LTK STK3 FRK KDR PDGFRB MST1R MINK1 SLK TAOK1 MAP4K5 PLK4 PRKD2 ACVR1
FGFR3 FYN MAP4K4 CHEK2 KIT BRCA1 CSF1R BLK FGFR1 LYN AXL MAP2K2 SYK ERBB4 SRC LCK AURKB ABL1 RET BRAF ALK ERBB2 YES1 FLT3

Gene set: CEDIRANIB
Link: https://dgidb.org/results?searchType=drug&searchTerms=CEDIRANIB
